microRNA set: negative regulation of neuroblast proliferation (GO:0007406)
Species: Homo sapiens
Database: miEAA, GO Annotations indirect mature

microRNAs (15):
hsa-miR-370-3p, hsa-miR-155-5p, hsa-miR-27b-3p, hsa-miR-9-5p, hsa-miR-20a-3p, hsa-miR-19b-3p, hsa-miR-107, hsa-miR-193b-3p, hsa-miR-27a-3p, hsa-miR-10b-5p, hsa-miR-514a-5p, hsa-let-7e-5p, hsa-miR-374a-5p, hsa-miR-19a-3p, hsa-miR-193a-3p
